Relations of Homo sapiens ZNF224 in curated interaction databases, through Pathway Commons

ZNF224 interacts with APP (IntAct) [PMID 31413325, 35914814]; CARD9 (IntAct) [PMID 32296183]; CLIC6 (IntAct) [PMID 35914814]; FANCL (IntAct) [PMID 32296183]; FBN2 (BioGRID) [PMID 33961781]; HNF4A (BIND) [PMID 14988562]; ILDR2 (BioGRID) [PMID 27353377]; LRP1B (IntAct/BioGRID) [PMID 28514442, 33961781]; LRP2 (IntAct/BioGRID) [PMID 28514442, 33961781]; LRP4 (IntAct/BioGRID) [PMID 28514442, 33961781]; MAGEA8 (IntAct/BioGRID) [PMID 32296183]; MLH1 (BioGRID) [PMID 26344197]; MTUS2 (IntAct/BioGRID) [PMID 25416956, 31515488]; NOTCH3 (IntAct/BioGRID) [PMID 28514442, 33961781]; PRMT5 (BioGRID) [PMID 19741270]; PTX3 (IntAct/BioGRID) [PMID 28514442]; SORL1 (IntAct/BioGRID) [PMID 28514442, 33961781]; TGM3 (BioGRID) [PMID 33961781]; TRIM28 (BioGRID) [PMID 16150558, 33961781]; ZNF813 (IntAct/BioGRID) [PMID 28514442].